Organism: Mus musculus
Source: miEAA, GO Annotations indirect mature

microRNAs (11):
- mmu-let-7b-5p
- mmu-miR-124-3p
- mmu-miR-143-3p
- mmu-miR-149-5p
- mmu-miR-200a-3p
- mmu-miR-219a-5p
- mmu-miR-223-3p
- mmu-miR-29a-3p
- mmu-miR-29b-1-5p
- mmu-miR-340-5p
- mmu-miR-362-5p

microRNA set: vascular endothelial growth factor binding (GO:0038085)
